Structure: ovarian follicle stage IV
Species: Danio rerio
Database: Alliance of Genome Resources curated wild-type expression
Description: Stage IV follicles (690-730 microns) contain a stage 4 oocyte and are considered mature.
Identifier: ZFA:0001264
Synonyms: mature ovarian follicle; ovarian follicle stage 4
Parent terms: is a ovarian follicle
Child terms with annotated genes: oocyte stage IV (68)
Aspect: zebrafish anatomy

Genes expressed here (79):
- actb2 (actin, beta 2): (Adult, RT-PCR) PMID:16700073
- acvr2aa (activin A receptor type 2Aa): (Adult, RT-PCR) PMID:29196300
- acvr2ba (activin A receptor type 2Ba): (Adult, RT-PCR) PMID:29196300
- adam8b (ADAM metallopeptidase domain 8b): (Adult, RT-PCR) PMID:30279677
- adamts1 (ADAM metallopeptidase with thrombospondin type 1 motif, 1): (Adult, RT-PCR) PMID:30279677
- adamts8a (ADAM metallopeptidase with thrombospondin type 1 motif, 8a): (Adult, RT-PCR) PMID:30279677
- adamts9 (ADAM metallopeptidase with thrombospondin type 1 motif, 9): (Adult, immunohistochemistry) PMID:30951722; (Adult, RT-PCR) PMID:30279677
- amh (anti-Mullerian hormone): (Adult, RT-PCR) PMID:29196300
- bmp15 (bone morphogenetic protein 15): (Adult, RT-PCR) PMID:16210364
- bmpr2a (bone morphogenetic protein receptor type 2a): (Adult, RNA in situ) PMID:31399485
- bmpr2b (bone morphogenetic protein receptor type 2b): (Adult, RNA in situ) PMID:31399485
- cldn1 (claudin 1): (Adult, RT-PCR) PMID:20553723
- cldn11b (claudin 11b): (Adult, RT-PCR) PMID:20553723
- cldn12 (claudin 12): (Adult, RT-PCR) PMID:20553723
- cldn2 (claudin 2): (Adult, RT-PCR) PMID:20553723
- cldn3c (claudin 3c): (Adult, RT-PCR) PMID:20553723
- cldn7b (claudin 7b): (Adult, RT-PCR) PMID:20553723
- cldn8.1 (claudin 8.1): (Adult, RT-PCR) PMID:20553723
- cldna (claudin a): (Adult, RT-PCR) PMID:20553723
- cldnb (claudin b): (Adult, RT-PCR) PMID:20553723
- cldnd (claudin d): (Adult, RT-PCR) PMID:20553723
- cldng (claudin g): (Adult, RT-PCR) PMID:20553723
- cldni (claudin i): (Adult, RT-PCR) PMID:20553723
- ctnnb1 (catenin beta 1): (Adult, RNA in situ) PMID:10727871
- cyp11a1.1 (cytochrome P450 family 11 subfamily A member 1, tandem duplicate 1): (Adult, RT-PCR) PMID:16700073; (Adult, RT-PCR) PMID:29196300
- cyp17a1 (cytochrome P450 family 17 subfamily A member 1): (Adult, RT-PCR) PMID:16700073
- cyp19a1a (cytochrome P450 family 19 subfamily A member 1a): (Adult, RT-PCR) PMID:26719066; (Adult, RT-PCR) PMID:16700073; 1 more
- cyp26b1 (cytochrome P450 family 26 subfamily B member 1): (Adult, RT-PCR) PMID:29196300
- egf (epidermal growth factor): (Adult, RT-PCR) PMID:35111746
- egfra (epidermal growth factor receptor a (erythroblastic leukemia viral (v-erb-b) oncogene homolog, avian)): (Adult, RT-PCR) PMID:35111746
- egfrb (epidermal growth factor receptor b (erythroblastic leukemia viral (v-erb-b) oncogene homolog, avian)): (Adult, RT-PCR) PMID:35111746
- elovl5 (ELOVL fatty acid elongase 5): (Adult, RT-PCR) PMID:19025614
- esr2a (estrogen receptor 2a): (Adult, RT-PCR) PMID:29196300
- esr2b (estrogen receptor 2b): (Adult, RT-PCR) PMID:29196300
- fads2 (fatty acid desaturase 2): (Adult, RT-PCR) PMID:19025614
- fshr (follicle stimulating hormone receptor): (Adult, RT-PCR) PMID:27580802; (Adult, RT-PCR) PMID:29196300; 1 more
- fsta (follistatin a): (Adult, RT-PCR) PMID:29196300
- gata4 (GATA binding protein 4): (Adult, RNA in situ) PMID:31399485
- h2az2a (H2A.Z variant histone 2a): (Adult, RT-PCR) PMID:19025614
- hsd17b1 (hydroxysteroid 17-beta dehydrogenase 1): (Adult, RT-PCR) PMID:16700073
- hsd17b3 (hydroxysteroid 17-beta dehydrogenase 3): (Adult, RT-PCR) PMID:29196300; (Adult, RT-PCR) PMID:16700073
- hsd3b2 (hydroxy-delta-5-steroid dehydrogenase, 3 beta- and steroid delta-isomerase 2): (Adult, RT-PCR) PMID:29196300; (Adult, RT-PCR) PMID:16700073
- igf3 (insulin-like growth factor 3): (Adult, RT-PCR) PMID:29196300
- igfbp5b (insulin like growth factor binding protein 5b): (Adult, RT-PCR) PMID:31170402
- inha (inhibin subunit alpha): (Adult, RT-PCR) PMID:19602521
- lhb (luteinizing hormone subunit beta): (Adult, RT-PCR) PMID:31322169
- lhcgr (luteinizing hormone/choriogonadotropin receptor): (Adult, RT-PCR) PMID:15728794; (Adult, RT-PCR) PMID:29196300; 1 more
- mapre1b (microtubule-associated protein, RP/EB family, member 1b): (Adult, immunohistochemistry) PMID:30103945
- mmp2 (matrix metallopeptidase 2): (Adult, RT-PCR) PMID:30279677
- mmp9 (matrix metallopeptidase 9): (Adult, RT-PCR) PMID:30279677
- mt2 (metallothionein 2): (Adult, RNA in situ) PMID:16526958
- npm2b (nucleophosmin/nucleoplasmin, 2b): (Juvenile:Days 45-89, western) PMID:25009208
- oclna (occludin a): (Adult, RT-PCR) PMID:20553723
- oclnb (occludin b): (Adult, RT-PCR) PMID:20553723
- paqr5a (progestin and adipoQ receptor family member Va): (Adult, RT-PCR) PMID:31301284
- paqr6 (progestin and adipoQ receptor family member VI): (Adult, RT-PCR) PMID:31301284
- paqr7a (progestin and adipoQ receptor family member VII, a): (Adult, RT-PCR) PMID:31301284
- paqr7b (progestin and adipoQ receptor family member VII, b): (Juvenile:Days 45-89, RT-PCR) PMID:18957293; (Adult, RT-PCR) PMID:27580802; 2 more
- paqr8 (progestin and adipoQ receptor family member VIII): (Juvenile:Days 45-89, RT-PCR) PMID:18957293; (Juvenile:Days 45-89, western) PMID:18957293; 2 more
- pgr (progesterone receptor): (Adult, western) PMID:19741205; (Adult, RT-PCR) PMID:29196300; 1 more
- pgrmc1 (progesterone receptor membrane component 1): (Adult, RT-PCR) PMID:30319543
- piwil1 (piwi-like RNA-mediated gene silencing 1): (Adult, RT-PCR) PMID:29196300
- pla2g4aa (phospholipase A2, group IVAa (cytosolic, calcium-dependent)): (Adult, RT-PCR) PMID:29326060; (Adult, RT-PCR) PMID:19551897
- pla2g4ab (phospholipase A2, group IVAb (cytosolic, calcium-dependent)): (Adult, RT-PCR) PMID:29326060
- ptger4a (prostaglandin E receptor 4 (subtype EP4) a): (Adult, RT-PCR) PMID:31348957
- ptger4b (prostaglandin E receptor 4 (subtype EP4) b): (Adult, RT-PCR) PMID:31348957
- ptgs2a (prostaglandin-endoperoxide synthase 2a): (Adult, RT-PCR) PMID:29196300
- ptgs2b (prostaglandin-endoperoxide synthase 2b): (Adult, RT-PCR) PMID:29196300
- rplp0 (ribosomal protein, large, P0): (Adult, RT-PCR) PMID:16700073
- slc2a1a (solute carrier family 2 member 1a): (Adult, RT-PCR) PMID:33945997
- slc2a1b (solute carrier family 2 member 1b): (Adult, RT-PCR) PMID:33945997
- slc2a2 (solute carrier family 2 member 2): (Adult, RT-PCR) PMID:33945997
- slc2a3a (solute carrier family 2 member 3a): (Adult, RT-PCR) PMID:33945997
- slc2a3b (solute carrier family 2 member 3b): (Adult, RT-PCR) PMID:33945997
- star (steroidogenic acute regulatory protein): (Adult, RT-PCR) PMID:29196300; (Adult, RT-PCR) PMID:16700073
- tac3a (tachykinin precursor 3a): (Adult, RT-PCR) PMID:27580802
- tac3b (tachykinin precursor 3b): (Adult, RT-PCR) PMID:27580802
- tacr3l (tachykinin receptor 3-like): (Adult, RT-PCR) PMID:27580802
- wt1a (WT1 transcription factor a): (Adult, RT-PCR) PMID:29196300

Further genes annotated to more specific terms (52):
- alg13 (ALG13 UDP-N-acetylglucosaminyltransferase subunit)
- ambra1a (autophagy and beclin 1 regulator 1a)
- brca2 (BRCA2 DNA repair associated)
- buc (bucky ball)
- ca15b (carbonic anhydrase 15b)
- calub (calumenin b)
- ccnb1 (cyclin B1)
- celf1 (cugbp, Elav-like family member 1)
- cnr1 (cannabinoid receptor 1)
- dazl (deleted in azoospermia like)
- ddx4 (DEAD-box helicase 4)
- eef1a1a (eukaryotic translation elongation factor 1 alpha 1a)
- ezh2 (enhancer of zeste 2 polycomb repressive complex 2 subunit)
- gamt (guanidinoacetate N-methyltransferase)
- gatm (glycine amidinotransferase (L-arginine:glycine amidinotransferase))
- gdf3 (growth differentiation factor 3)
- gdf9 (growth differentiation factor 9)
- h2af1al (H2A histone family member 1a like)
- h2ax (H2A.X variant histone)
- ifitm5 (interferon induced transmembrane protein 5)
- igf2bp3 (insulin like growth factor 2 mRNA binding protein 3)
- insra (insulin receptor a)
- insrb (insulin receptor b)
- magoh (mago homolog, exon junction complex subunit)
- mir202 (microRNA 202)
- npm2a (nucleophosmin/nucleoplasmin, 2a)
- nup214 (nucleoporin 214)
- org (oogenesis-related gene)
- pcgf1 (polycomb group ring finger 1)
- pcgf5a (polycomb group ring finger 5a)
- pcgf5b (polycomb group ring finger 5b)
- pglyrp2 (peptidoglycan recognition protein 2)
- pglyrp5 (peptidoglycan recognition protein 5)
- pglyrp6 (peptidoglycan recognition protein 6)
- pgrmc2 (progesterone receptor membrane component 2)
- pou5f3 (POU domain, class 5, transcription factor 3)
- pum1 (pumilio RNA-binding family member 1)
- pum2 (pumilio RNA-binding family member 2)
- rbbp4 (retinoblastoma binding protein 4)
- rnf2 (ring finger protein 2)
- ror1 (receptor tyrosine kinase-like orphan receptor 1)
- rp2 (RP2 activator of ARL3 GTPase)
- rspo1 (R-spondin 1)
- slbp2 (stem-loop binding protein 2)
- slc6a8 (solute carrier family 6 member 8)
- spsb1 (splA/ryanodine receptor domain and SOCS box containing 1)
- spsb4a (splA/ryanodine receptor domain and SOCS box containing 4a)
- stau1 (staufen double-stranded RNA binding protein 1)
- vtg3 (vitellogenin 3, phosvitinless)
- wnt5a (wingless-type MMTV integration site family, member 5a)
- zfyve26 (zinc finger, FYVE domain containing 26)
- znf711 (ZFX family zinc finger ZNF711)
